Set: BAY-11-7085
Species: Homo sapiens
Database: Harmonizome dataset DGIdb Drug Targets 2026
Link: https://dgidb.org/results?searchType=drug&searchTerms=BAY-11-7085
Set type: drug
Association: protein-drug associations by data aggregation and curation
Measurement: association by data aggregation

Genes (12):
CFLAR NPSR1 RGS4 MPHOSPH8 DRD1 CBX1 HPGD ATXN2 ALDH1A1 GMNN VDR EHMT2
